Gene set: LINC00686
Species: Homo sapiens
Database: Enrichr library lncHUB lncRNA Co-Expression
Set type: genes whose expression correlates most with the named gene across public RNA-seq samples
Resource: https://amp.pharm.mssm.edu/lnchub/

Genes (100):
- ADGRG2 (adhesion G protein-coupled receptor G2)
- ALPK3 (alpha kinase 3)
- ANKS1A (ankyrin repeat and sterile alpha motif domain containing 1A)
- ARHGAP29 (Rho GTPase activating protein 29)
- AVP (arginine vasopressin)
- B4GALNT1 (beta-1,4-N-acetyl-galactosaminyltransferase 1)
- BDKRB2 (bradykinin receptor B2)
- CACNG5 (calcium voltage-gated channel auxiliary subunit gamma 5)
- CASP14 (caspase 14)
- CCDC102A (coiled-coil domain containing 102A)
- CHST14 (carbohydrate sulfotransferase 14)
- COL26A1 (collagen type XXVI alpha 1 chain)
- COX4I2 (cytochrome c oxidase subunit 4I2)
- CPXM2 (carboxypeptidase X, M14 family member 2)
- CRHR1 (corticotropin releasing hormone receptor 1)
- CRIP2 (cysteine rich protein 2)
- CXXC1 (CXXC finger protein 1)
- DDX52 (DExD-box helicase 52)
- DIPK1B (divergent protein kinase domain 1B)
- DLX5 (distal-less homeobox 5)
- DLX6 (distal-less homeobox 6)
- DPCD (deleted in primary ciliary dyskinesia homolog (mouse))
- EDN1 (endothelin 1)
- EGLN3 (egl-9 family hypoxia inducible factor 3)
- EMX2 (empty spiracles homeobox 2)
- EXOC3L2 (exocyst complex component 3 like 2)
- FGD5 (FYVE, RhoGEF and PH domain containing 5)
- FGF11 (fibroblast growth factor 11)
- FHL5 (four and a half LIM domains 5)
- FNDC11 (fibronectin type III domain containing 11)
- FOXJ3 (forkhead box J3)
- FRZB (frizzled related protein)
- GPR4 (G protein-coupled receptor 4)
- HEYL (hes related family bHLH transcription factor with YRPW motif like)
- HILPDA (hypoxia inducible lipid droplet associated)
- HOXA10 (homeobox A10)
- HOXA11 (homeobox A11)
- HOXB8 (homeobox B8)
- HOXD10 (homeobox D10)
- HOXD8 (homeobox D8)
- HOXD9 (homeobox D9)
- HPCAL1 (hippocalcin like 1)
- HSFX1 (heat shock transcription factor family, X-linked 1)
- HSFX2 (heat shock transcription factor family, X-linked 2)
- HYAL2 (hyaluronidase 2)
- IFNE (interferon epsilon)
- IGFBP3 (insulin like growth factor binding protein 3)
- IGFBP7 (insulin like growth factor binding protein 7)
- IKZF3 (IKAROS family zinc finger 3)
- ISYNA1 (inositol-3-phosphate synthase 1)
- KIZ (kizuna centrosomal protein)
- LAMB2 (laminin subunit beta 2)
- LDLRAD2 (low density lipoprotein receptor class A domain containing 2)
- LINC02210-CRHR1 (LINC02210-CRHR1 readthrough)
- LINC03040 (long independently transcribed non-coding RNA 3040)
- LOXL3 (lysyl oxidase like 3)
- MAP3K7CL (MAP3K7 C-terminal like)
- MFAP2 (microfibril associated protein 2)
- MIF (macrophage migration inhibitory factor)
- MYO3B (myosin IIIB)
- NCKIPSD (NCK interacting protein with SH3 domain)
- NGF (nerve growth factor)
- NOXA1 (NADPH oxidase activator 1)
- NRIP2 (nuclear receptor interacting protein 2)
- NTSR1 (neurotensin receptor 1)
- NXPH4 (neurexophilin 4)
- OBSL1 (obscurin like cytoskeletal adaptor 1)
- OR4C3 (olfactory receptor family 4 subfamily C member 3)
- PADI1 (peptidyl arginine deiminase 1)
- PAX2 (paired box 2)
- PFKFB4 (6-phosphofructo-2-kinase/fructose-2,6-biphosphatase 4)
- PFKP (phosphofructokinase, platelet)
- POFUT4 (protein O-fucosyltransferase 4)
- POU3F3 (POU class 3 homeobox 3)
- PROM1 (prominin 1)
- RAMP2 (receptor activity modifying protein 2)
- RFXANK (regulatory factor X associated ankyrin containing protein)
- RGS5 (regulator of G protein signaling 5)
- RPS15A (ribosomal protein S15a)
- SEMA5B (semaphorin 5B)
- SHISA3 (shisa family member 3)
- SLC12A3 (solute carrier family 12 member 3)
- SLC19A1 (solute carrier family 19 member 1)
- SLC26A10P (solute carrier family 26 member 10, pseudogene)
- SLC7A1 (solute carrier family 7 member 1)
- SP9 (Sp9 transcription factor)
- SSBP4 (single stranded DNA binding protein 4)
- ST8SIA4 (ST8 alpha-N-acetyl-neuraminide alpha-2,8-sialyltransferase 4)
- STAC2 (SH3 and cysteine rich domain 2)
- STPG3 (sperm-tail PG-rich repeat containing 3)
- TCF7L1 (transcription factor 7 like 1)
- TGFA (transforming growth factor alpha)
- TMCO4 (transmembrane and coiled-coil domains 4)
- TNNI3 (troponin I3, cardiac type)
- TRIB2 (tribbles pseudokinase 2)
- VAX2 (ventral anterior homeobox 2)
- VNN1 (vanin 1)
- VNN2 (vanin 2)
- WWTR1 (WW domain containing transcription regulator 1)
- ZNF205 (zinc finger protein 205)
